# MCCC1

Organism: Homo sapiens
Source: miEAA, NPInter mature

microRNAs (13):
hsa-miR-136-3p, hsa-miR-302a-3p, hsa-miR-302b-3p, hsa-miR-302d-3p, hsa-miR-302e, hsa-miR-372-3p, hsa-miR-373-3p, hsa-miR-520a-5p, hsa-miR-520b-3p, hsa-miR-520c-3p, hsa-miR-520d-5p, hsa-miR-520e-3p, hsa-miR-543
